HDMYZ
Homo sapiens, Harmonizome dataset CCLE Cell Line Gene CNV Profiles

Set type: cell line
Association: gene-cell line associations by copy number variation of gene across cell lines
Measurement: copy number variation by microarray

High copy number (61):
DEK, TRIM37, CTNNBIP1, CLSTN1, PIK3CD, ATP8B1, TRPS1, MIR3679, TMEM163, SYT2, BIN1, DIRC3, SPATA31J1, PTPRT, LRRCC1, CDK11A, CDK11B, SLC35E2A, GALM, SRSF7, NCKAP5, C2orf78, DUSP11, ACTG2, STAMBP,
TPRKB, DGUOK, TET3, MTHFD2, BOLA3, BOLA3-DT, MOB1A, LBX2-AS1, PCGF1, LBX2, TLX2, TTC31, WBP1, MRPL53, DQX1, CCDC142, MOGS, WDR54, INO80B-WBP1, INO80B, RTKN, C2orf81, AUP1, LOXL3, HTRA2,
SLC4A5, DCTN1, DCTN1-AS1, CYTOR, DAZ1, SLC25A32, DCAF13, BCORP1, TXLNGY, KDM5D, TTTY14

Low copy number (251):
LOC100652999, ATF7, MPHOSPH6, MSS51, USP54, ST20-AS1, BCL2A1, ST20, ZFAND6, RASGRF1, MIR184, ANKRD34C, MINAR1, TMED3, FRAS1, NUF2, ZNF438, ZWILCH, MTARC2, STX1A, DNAJC30, MIR4284, BUD23, ANXA7, CTSH,
MORF4L1, ADAMTS7, LINC00927, CEMIP, ABHD17C, PPP3CB, ACTRT1, HDAC9, C7, PAQR3, BMP2K, UNC79, ST20-MTHFS, MTHFS, FAH, OGFOD3, PRB2, ZNF770, LOC441025, HHAT, ANXA3, NLRC3, OR2C1, ZNF174, ZSCAN32,
MTRNR2L4, IFT38, C16orf90, NAA60, ZNF597, AMBN, UGT2B4, MUC7, GC, LOC646938, FDCSP, ODAM, FOXK2, GNRHR, UBA6-DT, UBA6, STAP1, GLYR1, AQR, CABS1, OPRPN, EPGN, THAP6, RCHY1, CDKL2,
ODAPH, KLK15, DCK, ALB, LINC01094, LOC728040, ENAM, UTP3, JCHAIN, GRSF1, CSN1S1, CSN2, CSN1S2BP, HTN1, SULT1B1, HTN3, STATH, PRR27, NARF, FN3KRP, FN3K, RAB40B, ART3, NUP54, STBD1,
CXCL10, CXCL9, CXCL11, SCARB2, PPEF2, SDAD1, NAAA, MIR4450, TRIP13, USO1, MOB1B, COX18, YTHDC1, EPHA5-AS1, SOWAHB, MRPL1, AREG, CCNG2, WDR45B, PRKCB, G3BP2, AFP, SULT1E1, CSN1S2AP, ZNF750,
LOC729911, CYBC1, HEXD, PCDHGA7, PCDHGA3, PCDHGA5, PCDHGA4, PCDHGA8, PCDHGA1, PCDHGA2, PCDHGA6, PCDHGB3, PCDHGA9, PCDHGB1, PCDHGB7, PCDHGB2, PCDHGB5, PCDHGB6, PCDHGB4, PCDHGA11, PCDHGA12, PCDHGA10, TMPRSS11A, TMPRSS11GP, METRNL,
CENPC, FTLP10, TMPRSS11BNL, TMPRSS11B, EREG, UGT2B11, UGT2A3, BTC, CCNI, CNOT6L, SEPTIN11, SLC4A4, AFM, AMTN, TBCD, ZNF385B, FGGY, TMPRSS11D, CXCL8, PPBP, CXCL5, CXCL6, CXCL3, PF4, PPBPP2,
CXCL1, FAM47E-STBD1, PARM1, SLC25A21, RASSF6, CSN3, NPFFR2, SHROOM3, RUFY3, CXCL2, PF4V1, ANKRD17, UGT2B7, CXCL13, SMR3A, MTHFD2L, TECRL, UGT2A2, LRRC37A, FAM47E, SMR3B, UGT2A1, SYT14P1, ARNT2, LOC550113,
QTGAL, PPA2, EPHA5, NAALADL2-AS3, ARSB, MTUS2, TMPRSS11F, TAS2R43, GABRA3, ARL17B, ADCYAP1, LINC00470, TYMS, CLUL1, TYMSOS, CETN1, NDC80, USP14, THOC1, METTL4, YES1, ADAMTS3, CBX3P2, SMCHD1, MYL12B,
LINC00526, ROCK1P1, DLGAP1-AS1, LPIN2, LOC727896, PRH1-PRR4, CCDC158, MYL12A, AKAIN1, LINC00667, DLGAP1-AS3, ZBTB14, TGIF1, MYOM1, DLGAP1-AS5, EMILIN2, EPB41L3, FAT2, ADGRL3, PUS7, ENOSF1, LINC00907, LOC401134, AJAP1, MECOM,
UGT2B15
